# M49 metallodipeptidyl-peptidases (M49P)

Organism: Drosophila melanogaster
Source: FlyBase gene groups

Members (1):
- DppIII (Dipeptidyl aminopeptidase III)

Identifier: FBgg0001429
Parent terms: subgroup of Metallopeptidases (MPEPT)
